optic nerve development
Macaca mulatta, Gene Ontology annotations

The process whose specific outcome is the progression of the optic nerve over time, from its formation to the mature structure. The sensory optic nerve originates from the bipolar cells of the retina and conducts visual information to the brainstem. The optic nerve exits the back of the eye in the orbit, enters the optic canal, and enters the central nervous system at the optic chiasm (crossing) where the nerve fibers become the optic tract just prior to entering the hindbrain.

Identifier: GO:0021554
Synonyms: cranial nerve 2 development; cranial nerve II development
Parent terms: is a cranial nerve development
Aspect: biological process
Evidence codes: IEA electronic annotation

Genes annotated directly (1):
- TMEM126A (transmembrane protein 126A): involved in, IEA
